Organism: Homo sapiens
Source: Harmonizome dataset HMDB Metabolites of Enzymes
Set type: metabolite
Association: protein-metabolite associations by manual literature curation
Measurement: association by literature curation

Genes (34):
CPT1B, MOGAT3, CPT1A, LIPC, APOB, PNPLA4, LIPF, LIPA, MTTP, MOGAT2, LIPG, SLC27A1, CPT2, P4HB, CEL, CETP, MOGAT1, DGAT2, APOA4, LIPE, CES1, APOA1, APOE, PNLIPRP1, LPL,
MGLL, PNLIPRP2, CD36, APOC3, DGAT1, PLB1, APOA5, PNLIP, PNPLA3

Set: TG(22:2(13Z,16Z)/18:4(6Z,9Z,12Z,15Z)/22:2(13Z,16Z))
Link: http://www.hmdb.ca/metabolites/HMDB54581
